Organism: Homo sapiens
Source: Harmonizome dataset TargetScan Predicted Nonconserved microRNA Targets
Set type: microRNA
Association: target gene-microRNA associations predicted using nonconserved miRNA seed sequences
Measurement: association by computational motif search

Genes (521):
KLHL24, PHF6, ANKRD18A, CD59, PCID2, TXNDC16, CENPN, TBR1, GABRA6, TGFB2, TNFRSF14, KAT7, GPR65, STAM, SLC25A17, GDPD2, LLPH, IGSF5, SLC47A2, SERINC5, UBE2QL1, ADCYAP1R1, TSLP, TMEM117, PLAT,
RYR3, CCDC127, GSDMC, HPDL, ZBTB25, CNGA3, CREB1, SLC1A5, RASSF1, NPTX2, CLIC4, SLF2, TRPA1, ALDH9A1, MBP, FAM171B, DRAXIN, CLEC2B, ING3, DMAC1, RNASE3, RNASE2, ABRAXAS1, FPGT, SEMA7A,
GEN1, CUX2, KRT77, LONRF2, ZBTB44, PLA2G2F, RCL1, SLC35F1, ZNF655, CD19, STAT4, ZNF721, PANK1, DCP2, TAP2, SLC25A36, BTN3A2, ST8SIA3, SALL2, URGCP, KDM4A, PRMT3, SYNPR, PAXX, HOXD13,
PDYN, PPME1, WNT1, CTCFL, ABCB11, SLC18A3, CHRND, ZFYVE1, FASLG, GDF5, PGRMC2, MRPL10, MPV17, FAM217B, SOCS6, MAP3K14, C5, C7, TPBG, KIF1C, RLBP1, PAK1, STEAP2, NFATC1, GPX6,
TPM3, MTAP, BCAT1, BCCIP, CDK18, ZNF343, KRI1, HAPLN1, UBXN4, NRN1, CPNE5, DRP2, WDR27, ACHE, ATP8B1, WNT5A, CDCP1, NR3C1, NOTO, NPC1L1, HSBP1, MS4A13, M1AP, INSC, SLC22A13,
POFUT4, ATP12A, ITPK1, PRSS58, IMP3, FAM110A, SSTR2, CALML4, UBE2J1, ANO5, TNFRSF11A, FKBP8, SCN9A, SLC2A3, GSG1L, ZNF331, FOXJ2, CCDC184, LINC02874, PRPF38B, LGALS16, ZNF483, EFR3B, CXCR1, LINC02897,
CP, ZNF324, F8A1, MAP7D3, ARHGEF39, SOX21, NUP62CL, TMEM50A, POLH, CABLES1, SIRPB2, SSX2IP, CC2D2B, DPF1, GLRX, ZNF324B, FAM180B, ABCC4, ALPI, CHODL, IHH, ECE2, RNF39, DPY19L2, C1orf56,
OPN4, SYNDIG1, FMNL3, EXOC8, RPP25, SLC39A11, GPA33, LYPLA1, RRH, MAML2, BICD2, SSRP1, RUNX3, RMP64, ASS1, MIP, DPM2, THNSL1, PLAC4, GRB7, GFI1, TPRA1, RPTN, LY75-CD302, SIAH2,
IL36R, FRMPD2, SCP2, RNF112, SLC24A2, FUT8, GRAP, UGT3A1, ATG16L2, PRKRA, SEC22A, DSCC1, BTN3A1, KLHL4, THAP4, APOO, ZCCHC4, TSPAN5, CD302, ARV1, C1orf198, NDUFAF5, C1orf105, ANKLE2, C10orf88,
SEC31B, PLCG2, SLC18A2, POLD3, PDE6H, CHD5, TMEM59, SELENOK, ITPRID2, GCNT1, TNR, NMNAT2, DPP3, RPEL1, IFIT5, ZNF527, TNFRSF10C, RIMKLA, CD109, CENPP, PDX1, SUCLA2, ERCC4, RARB, PABIR2,
TOMM34, EYA3, INA, SLITRK1, CCDC149, SART3, PROM2, ENDOD1, ZNF626, TMEM217, KNCN, FREM2, SNPH, ZSCAN30, PCDHGA10, PCDHGA9, PCDHGB3, TMPRSS11D, STAT2, MAP1A, ELF3, PCDHGA5, CHD3, KLRG1, PCDHGA2,
PCDHGA12, PCDHGA11, PCDHGA3, SIGMAR1, PCDHGA1, PCDHGA6, HTR3C, PCDHGA7, PCDHGA4, PCDHGB4, MYLIP, GREM2, LEPROT, ATP2B1, ZBED1, PCDHGA8, PCDHGC3, ZBTB11, PCDHGC5, PCDHGC4, OSMR, CLSTN2, LRRC41, PCDHGB2, CARHSP1,
PCDHGB1, PCDHGB5, PCDHGB6, PCDHGB7, NDUFAF4, SLC34A1, KRABD5, KDM5C, LGALS13, ASPH, PPL, CSRP3, MRPL30, TCTN3, WDR89, RPGRIP1L, DELEC1, ANKRD23, CD5, AGXT, DHX58, EDA2R, KRT35, NOL12, LOC100506422,
SGK1, TNFSF18, CSGALNACT1, ABHD14A, MAST4, ACVRL1, ASRGL1, MXRA7, MAPK4, NUDT12, SCN4A, MOG, MPRIP, LGALS14, CCDC92, MSANTD4, GABRB2, MED13, TCF12, CYTH2, SCUBE2, PCDHA7, PCDHA4, MTMR7, PCDHA5,
RIC3, PCDHA8, ZNF589, TOPBP1, BAZ1B, GRIPAP1, HS2ST1, S1PR1, SLC11A2, TP53I11, PCDHA2, PCDHA3, CCR7, PCDHA1, POLR2G, GIPC3, GPX7, PCDHA6, PCDHA9, CDC25C, PCDHA12, PCDHA13, FBXO41, CLSPN, PLSCR1,
CDH12, ARHGEF28, CHRNB3, PBK, ATG14, ABCG2, STXBP5L, DQX1, KIAA1549L, MPZL1, PCDHA11, UBE2Q1, SHTN1, C19orf84, PCDHAC2, PCDHAC1, HTR5A, KRTAP9-8, KLHL7, KRTAP9-2, KRTAP9-4, IL17C, PCDHA10, TASP1, CFAP44,
LMNB2, SLC7A2, ENDOU, DHRS2, EPHB6, BTBD10, RNF145, B4GALT3, GALNT6, TP53TG3, HMGCR, FANCA, PLN, CCDC69, DDAH1, CARD18, WT1, BMP8B, SNAP23, TP53TG3B, CAMK1, UBE3B, SPATA12, UNC5D, INPP4A,
ZNF627, POTEA, GXYLT1, APH1B, GPER1, NRBP2, RASA4, RAB3B, ASB4, DAB2, NAIF1, CEACAM6, PMP2, TAF9B, ALOX15B, PGR, NPY2R, MMACHC, PIGT, TMEM222, NTRK2, RIMBP2, TPST2, PSMA5, CACNA1B,
RNASE4, LUZP1, RNPC3, NUDT18, TTC9, MED6, CDK17, AMY2B, BTN3A3, BPIFA2, PLAAT5, GPRC5C, IPCEF1, DCBLD2, CHRNA6, ACO1, KRTAP4-6, SLC46A3, CD40LG, P2RX4, PTPN20, FANCE, SYNPO2L, VSTM4, ZNF19,
FAM228A, CLCN1, RRAS2, PLCB2, ATP6V0C, MECR, APLP1, WDHD1, CANX, TSPAN32, SH3GL1, ARID1B, DOCK9, DPY19L4, COL12A1, ZNF780A, PUM1, SDR42E1, WIPI1, TRNP1, DLG1, ALKBH4, EGF, YBX3, RHOA,
AFG3L2, SLC25A13, CACNB4, SV2A, BSCL2, DOK3, HBP1, ZNF782, GRIN2A, HARBI1, RPL13A, MKLN1, HOXC13, FAM135B, FRZB, BLMH, CPNE1, UBAP2L, ZNF347, HES2, AQP4

Gene list: hsa-miR-4689
Link: http://www.targetscan.org/cgi-bin/targetscan/vert_70/targetscan.cgi?mirg=hsa-miR-4689
